microRNA set: Sorcs2
Species: Mus musculus
Database: miEAA, miRTarBase mature

microRNAs (8):
- mmu-miR-15a-5p
- mmu-miR-15b-5p
- mmu-miR-16-5p
- mmu-miR-1906
- mmu-miR-1907
- mmu-miR-195a-5p
- mmu-miR-322-5p
- mmu-miR-497a-5p
